response to pain
Mus musculus, Gene Ontology annotations

Any process that results in a change in state or activity of a cell or an organism (in terms of movement, secretion, enzyme production, gene expression, etc.) as a result of a pain stimulus. Pain stimuli cause activation of nociceptors, peripheral receptors for pain, include receptors which are sensitive to painful mechanical stimuli, extreme heat or cold, and chemical stimuli.

Identifier: GO:0048265
Synonyms: physiological response to pain
Parent terms: is a multicellular organismal response to stress
Child terms with annotated genes: behavioral response to pain (32)
Aspect: biological process
Evidence codes: IDA direct assay; IEA electronic annotation; IMP mutant phenotype; ISO sequence orthology; ISS sequence or structural similarity

Genes annotated directly (31):
- Kcnip3 (Kv channel interacting protein 3, calsenilin): acts upstream of or within, IMP PMID:11792319
- Aqp9 (aquaporin 9): involved in, ISO
- Cacna1a (calcium channel, voltage-dependent, P/Q type, alpha 1A subunit): acts upstream of or within, IMP PMID:11718712 | involved in, IEA
- Trpv1 (transient receptor potential cation channel, subfamily V, member 1): acts upstream of or within, IDA PMID:18272293; IMP PMID:18297068
- Mrgprb2 (MAS-related GPR, member B2): involved in, IDA PMID:30686732
- Reln (reelin): acts upstream of or within, IMP PMID:16580148
- Tac1 (tachykinin 1): acts upstream of or within, IMP PMID:11805341
- Tacr1 (tachykinin receptor 1): acts upstream of or within, IMP PMID:11805341
- Gm14376: acts upstream of or within, IDA PMID:37236343
- Tmem45b (transmembrane protein 45b): involved in, IMP PMID:36322717
- Cacna1e (calcium channel, voltage-dependent, R type, alpha 1E subunit): acts upstream of or within, IMP PMID:12074836 | involved in, IEA
- Ucn (urocortin): involved in, IEA
- Atat1 (alpha tubulin acetyltransferase 1): involved in, IMP PMID:27976998
- Crh (corticotropin releasing hormone): involved in, IEA
- Gpr39 (G protein-coupled receptor 39): acts upstream of or within, IMP PMID:38306424
- Slco1b2 (solute carrier organic anion transporter family, member 1b2): acts upstream of or within, IMP PMID:29337310
- Comt (catechol-O-methyltransferase): involved in, ISO
- Dbh (dopamine beta hydroxylase): acts upstream of or within, IMP PMID:11805341
- Prkcg (protein kinase C, gamma): involved in, IMP PMID:9323205
- Calca (calcitonin/calcitonin-related polypeptide, alpha): acts upstream of or within, IMP PMID:10208559; IMP PMID:11276224
- Scn11a (sodium channel, voltage-gated, type XI, alpha): involved in, IMP PMID:17167076; IMP PMID:17363266; IMP PMID:27224030; IMP PMID:30557356
- Ret (ret proto-oncogene): involved in, IMP PMID:20237269
- Slc6a2 (solute carrier family 6 (neurotransmitter transporter, noradrenalin), member 2): acts upstream of or within, IMP PMID:11805341
- Col6a1 (collagen, type VI, alpha 1): acts upstream of or within, IMP PMID:24277578
- Ednrb (endothelin receptor type B): involved in, ISO; IEA
- Trpa1 (transient receptor potential cation channel, subfamily A, member 1): acts upstream of or within, IMP PMID:16630838; IDA PMID:18272293; IMP PMID:18297068
- Gch1 (GTP cyclohydrolase 1): involved in, ISS; ISO
- Cacna1b (calcium channel, voltage-dependent, N type, alpha 1B subunit): acts upstream of or within, IMP PMID:12074836 | involved in, IEA
- Cntnap2 (contactin associated protein-like 2): involved in, IMP PMID:29429934
- Tspo (translocator protein): involved in, IEA
- Nmur2 (neuromedin U receptor 2): acts upstream of or within, IMP PMID:17030627

Further genes annotated to more specific terms (24):
Adam11 Akt1 Capn2 Crhr1 Git2 Grik1 Grin2b Htr7 Lpar5 Mtor Ntrk1 Osm P2rx2 P2rx3 P2rx4 Pirt Runx1 Scn10a Scn3a Scn9a Slc45a4 Thbs1 Thbs4 Vwa1
